Organism: Homo sapiens
Source: Harmonizome dataset Pathway Commons Protein-Protein Interactions
Set type: interacting protein
Association: protein-protein associations from low-throughput or high-throughput protein-protein interaction data
Measurement: association by data aggregation

Genes (354):
YWHAE, RXRA, CEP170, PRKCI, RBBP4, NPPB, NF1, LSR, CSNK1A1, SPTLC2, NUP155, HDAC5, BLTP3B, PPARG, RUVBL2, CDK18, SS18L1, CIITA, RFXANK, CACNA1A, DCAF7, TPD52L1, SUMO2, NR2C2, AR,
NFKB1, PTPN13, ARHGEF2, SHKBP1, ATXN1, HSF4, CAMK2D, R3HDM2, MORC2, TNFRSF8, C1QBP, DNAJB5, OSBPL3, REV3L, AHRR, RANGAP1, DNAH9, HIF1A, SORBS2, HELZ2, DOCK11, TBC1D22A, MAP1S, CYFIP2, AFDN,
SIRT1, PRKN, CDC42EP1, CRTC3, MTMR6, PKP2, MARK1, MAPK8IP3, ZBTB7B, TRAF3IP3, HDAC3, DNAJB8, IRS2, YY1, BAD, CBL, KSR1, EIF2AK3, USP54, CYLD, SH3PXD2A, RALGPS2, RABEP1, RFX5, RICTOR,
ELAVL1, RAPGEF6, CDK17, SYK, KLC3, BCL11A, SF1, NUP214, MARK3, YWHAH, KIF1B, LIMA1, BRAF, MARK2, STAT1, GRIP1, EPB41L3, MEF2D, SHROOM3, KIF1C, OSBPL1A, PPARGC1A, YWHAG, VPS33B, POU2F3,
ZFP36L2, FAM53C, RASAL2, DROSHA, GIGYF1, TANC2, TSC2, ARNT2, RAB11FIP1, ZNF148, EDC3, ATF2, BCOR, ZNF354A, BRMS1, SFN, NUP62, BAIAP2, SENP1, BUB1B, TRIM32, EHMT1, TP53BP2, PPP2R5D, KDM5B,
BCORL1, PAK4, ESR1, SACK1B, NADK, ANKRD11, HDAC8, HDAC2, KDM2A, PFKFB2, SAMD4A, PLEKHA5, TNFRSF14, PI4KB, EPHB6, RTKN, LSM1, UTP6, WDR35, KIF13B, KLC4, LMO7, SIN3A, CEBPD, IFRD1,
FOXP3, SENP7, SRF, LZTR1, ARAF, PPM1H, HNF1A, SH3RF1, HDAC1, MAST3, LUZP1, SMO, LARP1, OLA1, STAM, LCOR, CAMK4, MAP2K2, MAST2, ANKRA2, SUMO1, IKZF1, DNAJB6, GAPVD1, NCOR2,
ESCO2, PLEKHA7, LPAR4, CLASP2, KMT2B, CSRP3, PTPA, PPFIA1, TIAM1, EXO1, IRS4, PIK3C2A, KLC2, TRIP11, NRF1, CEP250, HDAC9, FOXO3, CAMK1, ZNF443, PARP8, SPEN, EIF4E2, GCM1, PHLDB2,
PPP2CA, NACC1, ERCC5, ARID1A, DDX6, CRTC1, STK3, EIF4ENIF1, KIF23, MEGF10, KLC1, NR2C1, TBC1D22B, PCDH9, CCDC6, CDK16, REEP4, DENND4A, MEF2A, GATA1, NKRF, MECOM, SMAD3, GIGYF2, RAF1,
NFKBIE, NUP210, SHROOM2, PLPP3, NFATC1, PPP2R1A, WNT16, CRTC2, CACNA1C, NAV1, MED23, SP1, WNK1, ARHGAP35, ELF1, WNK4, IKZF2, MAP3K7, ATF7, AKT1S1, E2F3, KIAA1671, TP53BP1, MEF2B, R3HDM1,
CAMKK1, ZCCHC8, NCOR1, PANX3, HSPA8, CSMD1, NELFB, PARP12, GNB1, ACTA1, PDZD11, EBF1, GATA3, CDK5, SORBS1, ABLIM1, MTMR12, RFXAP, VIPAS39, APP, MAPK1, ZEB2, TBL1XR1, SRGAP2, NUP153,
SUV39H1, PUM1, IDI2, BCAR1, CCND1, ATRX, NCKAP1, SH3RF3, NFKBIA, KIAA0930, H4C6, PPARD, CDKN1A, MEF2C, CTBP1, GSK3B, YWHAZ, MAP2K1, PPFIBP1, YWHAB, RAB11FIP2, VAMP8, HDAC7, RUNX2, LPAR2,
SAMD4B, HIC1, CLASP1, RUNX3, IKZF4, ZBTB16, NFKB2, RASSF8, DENND1A, CEP170B, NCKIPSD, CTNNB1, REEP1, TBC1D1, SIPA1L3, ATF3, IKZF3, TBC1D5, TTC28, PARD3, RANBP2, MTREX, HGS, CGN, TSC1,
JDP2, DMTN, EP300, AMPD2, MAPK3, BCL6, SAE1, ZMYND8, GARRE1, AGAP3, TRIB3, CDC25C, UBE2I, YWHAQ, USP8, RARA, MIF4GD, HNF4A, DENND4C, GNG2, NR1H2, MAP3K2, KIF5B, CBX5, TBC1D4,
SLC25A6, PTPN14, NELFA, REST

Set: HDAC4
histone deacetylase 4. Histones play a critical role in transcriptional regulation, cell cycle progression, and developmental events. Histone acetylation/deacetylation alters chromosome structure and affects transcription factor access to DNA. The protein encoded by this gene belongs to class II of the histone deacetylase/acuc/apha family. It possesses histone deacetylase activity and represses transcription when tethered to a promoter. This protein does not bind DNA directly, but through transcription factors MEF2C and MEF2D. It seems to interact in a multiprotein complex with RbAp48 and HDAC3. [provided by RefSeq, Jul 2008] (NCBI Entrez Gene Database, 9759)
Link: http://www.ncbi.nlm.nih.gov/gene/9759
